# GO0030197 extracellular matrix constituent lubricant activity

Organism: Homo sapiens
Source: miEAA, miRWalk GO mature

microRNAs (8):
hsa-miR-132-3p, hsa-miR-20b-5p, hsa-miR-150-5p, hsa-miR-30e-5p, hsa-miR-335-5p, hsa-miR-30c-5p, hsa-miR-17-5p, hsa-miR-20a-5p
